Organism: Homo sapiens
Source: DisGeNET, all sources
Class: Congenital Abnormality

Score below 0.1, mostly text-mined (30):
TFAP2B, ACTA2, MYH11, CYP2C9, LCN2, MBL2, AVSD1, ACTB, AGTR1, CD14, NKX2-5, GATA4, NAA10, MTHFR, NFATC1, OPRD1, PF4, PRSS2, PTGIS, PTPN11, TBX5, TGFBR2, VEGFA, VWF, MATR3,
ABCB6, ARHGAP26, MBL3P, G6PC3, PRDM6

Disease: Patent ductus arteriosus - persisting type
UMLS: C3495549
